microRNA set: Muscles
Species: Rattus norvegicus
Database: miEAA, miRWalk Organs mature

microRNAs (8):
rno-miR-29a-3p, rno-miR-1-3p, rno-miR-29c-3p, rno-miR-31a-5p, rno-miR-146a-5p, rno-miR-29b-3p, rno-miR-21-5p, rno-miR-208a-3p
